microRNA set: GO0055089 fatty acid homeostasis
Species: Homo sapiens
Database: miEAA, miRWalk GO mature

microRNAs (38):
hsa-let-7b-5p, hsa-let-7c-5p, hsa-miR-101-3p, hsa-miR-124-3p, hsa-miR-125b-5p, hsa-miR-128-3p, hsa-miR-130b-3p, hsa-miR-132-3p, hsa-miR-138-5p, hsa-miR-148b-3p, hsa-miR-155-5p, hsa-miR-16-5p, hsa-miR-181a-5p, hsa-miR-181b-5p, hsa-miR-181c-5p, hsa-miR-182-5p, hsa-miR-183-5p, hsa-miR-192-5p, hsa-miR-199a-5p, hsa-miR-19b-3p, hsa-miR-21-5p, hsa-miR-215-5p, hsa-miR-216a-5p, hsa-miR-217-5p, hsa-miR-26b-5p,
hsa-miR-27a-3p, hsa-miR-29b-3p, hsa-miR-30a-5p, hsa-miR-30e-5p, hsa-miR-331-3p, hsa-miR-34a-5p, hsa-miR-449a, hsa-miR-449b-5p, hsa-miR-484, hsa-miR-652-3p, hsa-miR-769-5p, hsa-miR-9-5p, hsa-miR-98-5p
